# mitochondrial intermembrane space

Organism: Danio rerio
Source: Gene Ontology annotations
Aspect: cellular component
Evidence codes: IBA biological aspect of ancestor; IDA direct assay; IEA electronic annotation; ISS sequence or structural similarity

The region between the inner and outer lipid bilayers of the mitochondrial envelope.

Genes annotated directly (7):
- opa1 (OPA1 mitochondrial dynamin like GTPase): is active in, IBA | located in, ISS; IEA
- smpd5 (sphingomyelin phosphodiesterase 5): located in, IDA PMID:19429680
- cmc4 (C-X9-C motif containing 4): is active in, IBA
- triap1 (TP53 regulated inhibitor of apoptosis 1): is active in, IBA
- gatm (glycine amidinotransferase (L-arginine:glycine amidinotransferase)): is active in, IBA
- chchd4a (coiled-coil-helix-coiled-coil-helix domain containing 4a): is active in, IBA | located in, ISS; IEA
- uqcc2 (ubiquinol-cytochrome c reductase complex assembly factor 2): located in, ISS

Genes annotated directly: located in, IEA (17):
aifm1 ak2 cep89 chchd7 ciapin1 clpb htra2-15 micu2 micu3a micu3b mix23 nme4 ppox stard7 suox them4 timcc

Genes annotated directly: located in, ISS; IEA (4):
coa5, agk, stmp1, micu1

Genes annotated directly: is active in, IBA | located in, IEA (5):
- arl2bp (ARF like GTPase 2 binding protein)
- coa7 (cytochrome c oxidase assembly factor 7)
- prelid3a (PRELI domain containing 3A)
- cycsb (cytochrome c, somatic b)
- coa4 (cytochrome c oxidase assembly factor 4 homolog)

Further genes annotated to more specific terms (5):
- timm10 (translocase of inner mitochondrial membrane 10 homolog (yeast))
- timm10b (translocase of inner mitochondrial membrane 10 homolog B (yeast))
- timm13 (translocase of inner mitochondrial membrane 13 homolog (yeast))
- timm23a (translocase of inner mitochondrial membrane 23 homolog a (yeast))
- timm9 (translocase of inner mitochondrial membrane 9 homolog)

Identifier: GO:0005758
Synonyms: mitochondrial envelope lumen
Parent terms: is a organelle envelope lumen; part of mitochondrial envelope
Child terms with annotated genes: mitochondrial intermembrane space chaperone complex (5)
